Organism: Canis lupus familiaris
Source: Gene Ontology annotations
Aspect: biological process
Evidence codes: IBA biological aspect of ancestor; IEA electronic annotation; ISS sequence or structural similarity

Genes annotated directly (4):
- LRRC8A (leucine rich repeat containing 8 VRAC subunit A): involved in, IBA; IEA
- LRRC8E (leucine rich repeat containing 8 VRAC subunit E): involved in, IBA; IEA
- SHOC2 (SHOC2 leucine rich repeat scaffold protein): involved in, IBA
- SLC46A2 (solute carrier family 46 member 2): involved in, ISS; IEA

GO term: cyclic-GMP-AMP transmembrane import across plasma membrane
The directed movement of cyclic-GMP-AMP from outside of a cell, across the plasma membrane and into the cytosol.
Identifier: GO:0140361
Parent terms: is a purine ribonucleotide transport; is a adenine nucleotide transport; is a cyclic nucleotide transport; is a import across plasma membrane; is a guanine nucleotide transmembrane transport
